Organism: Homo sapiens
Source: miEAA, miRBase Seed family mature

microRNAs (1):
- hsa-miR-134-3p

microRNA set: CUGUGGG
